# miR-219a-2-3p (seed GAAUUGU)

Organism: Homo sapiens
Source: TargetScanHuman 8.0
Method: default predictions from seed matches in 3' UTRs; a lower score predicts stronger repression

Members: hsa-miR-219a-2-3p AGAAUUGUGGCUGGACAUCUGU

Cumulative weighted context++ score -0.4 or lower (9):
BTF3 GABRP IMPG1 LMO7DN RP11-122A3.2 RPN2 SERP1 SPATS2 TIGIT

Score from -0.4 to -0.2 (42):
ARHGEF10, ATXN3, BBIP1, BRWD1, C1QTNF7, CIMAP2, CPOX, CT62, DOK6, ERBB3, GAB1, GNAQ, HNRNPK, ING1, KHDRBS2, KIF23, MAPK8, MIA3, MINK1, NUDCD1, ONECUT2, PPP1R2, RAPGEF6, RNF2, SEPHS1,
SERAC1, SERINC1, SH3BP5, SINHCAF, SLC66A3, SNAP25, SSR1, SUV39H2, SYT1, TBK1, TMED2, TSNAX, VASH2, YOD1, YY1, ZBTB6, ZNF706

Score weaker than -0.2, or not scored (149):
- ABAT (4-aminobutyrate aminotransferase)
- ABCA1 (ATP binding cassette subfamily A member 1)
- AEBP2 (AE binding protein 2)
- AGO1 (argonaute RISC component 1)
- AMN (amnion associated transmembrane protein)
- ANKFY1 (ankyrin repeat and FYVE domain containing 1)
- ANKIB1 (ankyrin repeat and IBR domain containing 1)
- ANKRD13C (ankyrin repeat domain 13C)
- ANKRD52 (ankyrin repeat domain 52)
- AQR (aquarius intron-binding spliceosomal factor)
- ARID1B (AT-rich interaction domain 1B)
- ARL3 (ARF like GTPase 3)
- ARRDC3 (arrestin domain containing 3)
- ARSG (arylsulfatase G)
- ASCC1 (activating signal cointegrator 1 complex subunit 1)
- ATAD2 (ATPase family AAA domain containing 2)
- ATP6V1C2 (ATPase H+ transporting V1 subunit C2)
- ATP8A1 (ATPase phospholipid transporting 8A1)
- BCL11B (BCL11 transcription factor B)
- BCL2 (BCL2 apoptosis regulator)
- BMI1 (BMI1 proto-oncogene, polycomb ring finger)
- BNIP2 (BCL2 interacting protein 2)
- C17orf75 (chromosome 17 open reading frame 75)
- C7 (complement C7)
- CA5B (carbonic anhydrase 5B)
- CBX7 (chromobox 7)
- CDC5L (cell division cycle 5 like)
- CDH1 (cadherin 1)
- CENPP (centromere protein P)
- CERS6 (ceramide synthase 6)
- CHSY3 (chondroitin sulfate synthase 3)
- CISD2 (CDGSH iron sulfur domain 2)
- CLINT1 (clathrin interactor 1)
- CNOT2 (CCR4-NOT transcription complex subunit 2)
- COMMD3-BMI1 (COMMD3-BMI1 readthrough)
- CPN1 (carboxypeptidase N subunit 1)
- CTC-432M15.3
- CTDSPL2 (CTD small phosphatase like 2)
- CXADR (CXADR cell adhesion molecule)
- DCANP1 (dendritic cell associated nuclear protein 1)
- DCP2 (decapping mRNA 2)
- DCUN1D1 (defective in cullin neddylation 1 domain containing 1)
- DCX (doublecortin)
- DGAT1 (diacylglycerol O-acyltransferase 1)
- DGKI (diacylglycerol kinase iota)
- DNAJC10 (DnaJ heat shock protein family (Hsp40) member C10)
- DST (dystonin)
- EIF2B2 (eukaryotic translation initiation factor 2B subunit beta)
- ENC1 (ectodermal-neural cortex 1)
- ERBB4 (erb-b2 receptor tyrosine kinase 4)
- ERMN (ermin)
- ESF1 (ESF1 nucleolar pre-rRNA processing protein)
- FLRT3 (fibronectin leucine rich transmembrane protein 3)
- FOXN2 (forkhead box N2)
- FRMD4B (FERM domain containing 4B)
- FSTL4 (follistatin like 4)
- FUBP3 (far upstream element binding protein 3)
- GAN (gigaxonin)
- GDE1 (glycerophosphodiester phosphodiesterase 1)
- GDF6 (growth differentiation factor 6)
- GLYR1 (glyoxylate reductase 1 homolog)
- GPR173 (G protein-coupled receptor 173)
- HACE1 (HECT domain and ankyrin repeat containing E3 ubiquitin protein ligase 1)
- HIF1A (hypoxia inducible factor 1 subunit alpha)
- HMOX2 (heme oxygenase 2)
- HMX3 (H6 family homeobox 3)
- HPSE (heparanase)
- IGF1 (insulin like growth factor 1)
- IMPG2 (interphotoreceptor matrix proteoglycan 2)
- IQGAP2 (IQ motif containing GTPase activating protein 2)
- ITGA10 (integrin subunit alpha 10)
- KCNK12 (potassium two pore domain channel subfamily K member 12)
- KCNMB3 (potassium calcium-activated channel subfamily M regulatory beta subunit 3)
- KLHL11 (kelch like family member 11)
- LDB2 (LIM domain binding 2)
- LETMD1 (LETM1 domain containing 1)
- LIMD2 (LIM domain containing 2)
- LRRC40 (leucine rich repeat containing 40)
- MEF2C (myocyte enhancer factor 2C)
- MELK (maternal embryonic leucine zipper kinase)
- MFN1 (mitofusin 1)
- MICAL2 (microtubule associated monooxygenase, calponin and LIM domain containing 2)
- MIER3 (MIER family member 3)
- MXI1 (MAX interactor 1, dimerization protein)
- MYO5A (myosin VA)
- NAALADL2 (N-acetylated alpha-linked acidic dipeptidase like 2)
- NOVA2 (NOVA alternative splicing regulator 2)
- NOX1 (NADPH oxidase 1)
- NPEPPS (aminopeptidase puromycin sensitive)
- NUFIP2 (nuclear FMR1 interacting protein 2)
- ONECUT3 (one cut homeobox 3)
- OTUD4 (OTU deubiquitinase 4)
- PAFAH1B1 (platelet activating factor acetylhydrolase 1b regulatory subunit 1)
- PDE8B (phosphodiesterase 8B)
- PGM2L1 (phosphoglucomutase 2 like 1)
- PHACTR2 (phosphatase and actin regulator 2)
- PIAS4 (protein inhibitor of activated STAT 4)
- PLEKHA3 (pleckstrin homology domain containing A3)
- PMEPA1 (prostate transmembrane protein, androgen induced 1)
- PSAPL1 (prosaposin like 1)
- PSD2 (pleckstrin and Sec7 domain containing 2)
- PTEN (phosphatase and tensin homolog)
- PURB (purine rich element binding protein B)
- RBM20 (RNA binding motif protein 20)
- RBM48 (RNA binding motif protein 48)
- RC3H1 (ring finger and CCCH-type domains 1)
- RPGRIP1L (RPGRIP1 like)
- RSBN1 (round spermatid basic protein 1)
- RSBN1L (round spermatid basic protein 1 like)
- RYK (receptor like tyrosine kinase)
- SATB1 (SATB homeobox 1)
- SCRT2 (scratch family transcriptional repressor 2)
- SCYL3 (SCY1 like pseudokinase 3)
- SDC2 (syndecan 2)
- SESN3 (sestrin 3)
- SETBP1 (SET binding protein 1)
- SETD9 (SET domain containing 9)
- SGIP1 (SH3GL interacting endocytic adaptor 1)
- SH2B3 (SH2B adaptor protein 3)
- SHOC2 (SHOC2 leucine rich repeat scaffold protein)
- SOCS7 (suppressor of cytokine signaling 7)
- SOX10 (SRY-box transcription factor 10)
- SOX21 (SRY-box transcription factor 21)
- SOX4 (SRY-box transcription factor 4)
- SOX6 (SRY-box transcription factor 6)
- SP8 (Sp8 transcription factor)
- SULF1 (sulfatase 1)
- TASOR (transcription activation suppressor)
- TCIRG1 (T cell immune regulator 1, ATPase H+ transporting V0 subunit a3)
- TIAL1 (TIA1 cytotoxic granule associated RNA binding protein like 1)
- TIFAB (TIFA inhibitor)
- TLR4 (toll like receptor 4)
- TMEM182 (transmembrane protein 182)
- TMOD2 (tropomodulin 2)
- TNRC6C (trinucleotide repeat containing adaptor 6C)
- TXLNG (taxilin gamma)
- UFL1 (UFM1 specific ligase 1)
- UNC5B (unc-5 netrin receptor B)
- USP47 (ubiquitin specific peptidase 47)
- USP49 (ubiquitin specific peptidase 49)
- USP9X (ubiquitin specific peptidase 9 X-linked)
- VPS13B (vacuolar protein sorting 13 homolog B)
- VPS37A (VPS37A subunit of ESCRT-I)
- XKR7 (XK related 7)
- ZBTB12 (zinc finger and BTB domain containing 12)
- ZBTB20 (zinc finger and BTB domain containing 20)
- ZFYVE1 (zinc finger FYVE-type containing 1)
- ZNF462 (zinc finger protein 462)
- ZNF639 (zinc finger protein 639)
